Transcription factor: ZFP2 (ZFP2 zinc finger protein)
Species: Homo sapiens
Database: ChEA3 tissue library, brain
Content: genes co-expressed with the factor in samples of this tissue

Co-expressed genes (300):
RP11-474L11.5 CDC42EP3P1 HNRNPFP1 XXBAC-B562F10.11 RP11-8J9.5 CKS1BP7 RP11-326A13.3 RP11-462B18.3 DPRXP3 MYD88 RP11-449H3.2 TEKT2 RBP2 COL6A5 XKRYP1 XKRYP2 CNN2P9 TAS2R8 OR1D5 AC007326.9 TPI1 RP11-777B9.4 CTC-471J1.10 TOP3A AK4P6
RP11-726G23.12 GPRC6A LDHAL6CP RP4-728D4.3 AKR1B10P1 RPL34P3 SPANXN1 ZNF286A KATNBL1P4 HIBCH MYOM3 TRIM64B AC092881.1 XRRA1 ARID2 XKRYP3 SYCP1 RP11-572P18.1 LRRC66 AC087499.4 MTPAP ANKRD10 EXOC3L2 CYP4V2 SERINC5
ACTR3BP2 DCLRE1C SBNO1 CACNB2 PHEX SNX29 KBTBD4 AKR1B15 DPYSL2 RP11-748H22.1 GUSBP4 TSNAX-DISC1 RP11-348H3.2 RP11-153M7.3 HENMT1 MTATP6P19 RP11-296O14.2 CC2D2A RPS21P1 CTC-499B15.1 UBA6 AP3M1 WTAP RP4-717M23.2 KLHL28
PDK1 GLULP4 EIF4E PCF11 ACSM2A FAM76A CA14 PSMD5 XKRY RP11-400G3.5 AASS LDHB MAB21L4 BCLAF1 RP11-39E3.4 C6orf62 CFAP69 FBXO16 RDH16 HNRNPA1L2 CCDC66 MRPL42 MORF4L1 TECRL OR7E128P
ARF6 HTN1 HEATR4 DDX3X CFTR RP11-927P21.8 XKRYP7 ZPBP2 PTEN RPL7 AC024560.3 CRYZ RANBP17 RNF20 SPANXD AC002429.4 CNOT9 CSNK1A1 ORC4 PRKD1 NFIB TMEM41B MRPL57P8 ZNF627 SDCBP
CLEC17A ALPK1 PTGR1 PCMTD2 NME7 SNRPGP10 RP11-749H20.3 NR2E1 SLC25A14P1 AC005077.8 SAR1B CREB3L4 MYLK4 TRAPPC3L GAPDHP20 COMMD2 FMO5 STRN3 TBL1XR1 TEX35 TMEM209 GS1-124K5.9 PPIP5K2 ZNF880 SLC35F1
SAR1A AC015922.7 STXBP4 PLG SKIC3 IAH1 KLF17 ZNF644 TPH2 NUP107 AP002962.1 PDCD4 CAPZA1 ZNF284 TOB1 EFCAB3 SF3B1 PSG8 RPL21P10 TP53BP1 FDFT1 MTF2 MTCO1P55 POGZ RO60
INSL6 SEMA3A LCLAT1 ETV5 DCUN1D4 TRA2A NIBAN3 SULT1C5P ROPN1 THOC2 PMS1 PAN3 TMEM33 CCNT1 HTRA4 USP9YP14 LIX1 THRAP3 NAA25 FNIP1 PAFAH1B2 FAM234B MTCO3P19 AC004076.7 AF131215.1
PCMTD1 SPATA6L NUDT16L2P LINC02898 CHP1 SEPTIN7 HMGCL RP11-277J24.1 ANKRD20A19P KIFAP3 PRMT9 THUMPD1 TSPYL1 RP11-62G11.1 NXNL2 OCLN GALR1 TEX264 DDX5 TGDS NPAP1 ZFHX4 WNK3 PSMB5 PTBP2
EPM2AIP1 DDX43P1 SRSF3 WSB1 ASCC1 ETNK1 CYSLTR1 UNC45B RPS15AP12 RP11-484L7.2 LGSN HIGD1AP6 SLC30A2 GLIPR1L2 MTRR RPL35AP23 RP11-301M17.2 IGDCC4 ATR ARNT RPS4XP5 TOPORS CTB-20D2.1 SALL3 UGGT2
HTN3 PATE4 FANCM TPP2 AIMP2 THUMPD3 TAS2R31 LYL1 RP11-259P15.3 RP11-1070B7.3 BAG4 SHC4 APOL4 NFIA ZNF451 DPH6 C4BPB ADH4 ALG10B TGM5 TCAF2 FCRL3 CFL1P3 SPINK8 PIAS1
DPCD REV3L KCNE1 PUS7L OR6V1 SLC23A1 TSC22D2 SATB1 SSBP2 LDHA AL135787.1 ACTR3C ZNF680 PTGFRN DDAH1 FOXO3 OGA DELEC1 ASB4 CWC22 ZNF292 RP11-697E2.7 CTCFL ZFP14 OLA1P3
